integrin alphaIIb-beta3 complex
Xenopus tropicalis, Gene Ontology annotations

An integrin complex that comprises one alphaIIb subunit and one beta3 subunit.

Identifier: GO:0070442
Synonyms: alphaIIb-beta3 integrin complex
Parent terms: is a integrin complex
Aspect: cellular component
Evidence codes: IBA biological aspect of ancestor

Genes annotated directly (1):
- itga2b (integrin subunit alpha 2b): part of, IBA
